Disease: Generalized convulsive epilepsy
Species: Homo sapiens
Database: DisGeNET, all sources
UMLS: C0311334
Class: Disease or Syndrome

Score 0.3 or more (4):
CACNB4, CHRNA7, SCN1A, JRK

Score below 0.1, mostly text-mined (2):
- GAL (galanin and GMAP prepropeptide)
- MSE (myelinating Schwann cell element)
